Organism: Mus musculus
Source: miEAA, miRTarBase mature

microRNAs (20):
- mmu-miR-297b-5p
- mmu-miR-410-3p
- mmu-miR-297c-5p
- mmu-miR-344e-3p
- mmu-miR-466k
- mmu-miR-155-5p
- mmu-miR-324-3p
- mmu-miR-15a-5p
- mmu-miR-466l-5p
- mmu-miR-466d-5p
- mmu-miR-466h-5p
- mmu-miR-568
- mmu-miR-466j
- mmu-miR-297a-5p
- mmu-miR-466n-5p
- mmu-miR-466m-5p
- mmu-miR-466q
- mmu-miR-669m-5p
- mmu-miR-466i-5p
- mmu-miR-344d-3p

microRNA set: Etv3
